Abnormal Cerebellar Molecular Layer MP:0000889
Mus musculus, Enrichr library MGI Mammalian Phenotype Level 4 2024

Set type: genes associated with a phenotype
Resource: http://www.informatics.jax.org/

Genes (39):
Acp2, Arsa, Atm, Atp6v0a1, Bicd2, Ca8, Cacna1a, Casp3, Ccnd2, Cdk5r1, Cdkn2c, Cntn1, Cntnap1, Fbxo41, Gas1, Gm2a, Gnptab, Gpr37l1, Grid2, Grin2c, Il1rapl1, Kcnj6, Psap, Myh10, Nfia,
Nr1d1, Phyhipl, Plxna2, Prkcg, Prnp, Ptch1, Pura, Rora, Shank2, Slc9a1, Slc9a6, Sptbn2, Susd4, Unc5c
